mitochondrial potassium ion transmembrane transport
Gallus gallus, Gene Ontology annotations

The process in which a potassium ion is transported across a mitochondrial membrane, into or out of the mitochondrion.

Identifier: GO:0140141
Parent terms: is a potassium ion transmembrane transport
Aspect: biological process
Evidence codes: IEA electronic annotation

Genes annotated directly (3):
- GHITM (growth hormone inducible transmembrane protein): involved in, IEA
- ABCB8 (ATP binding cassette subfamily B member 8): involved in, IEA
- LETM1 (leucine zipper and EF-hand containing transmembrane protein 1): involved in, IEA
